GO term: alpha-N-acetylneuraminyl-2,3-beta-galactosyl-1,3-N-acetyl-galactosaminide 6-alpha-sialyltransferase activity
Species: Xenopus tropicalis
Database: Gene Ontology annotations
Description: Catalysis of the reaction: alpha-N-acetylneuraminyl-(2->3)-beta-D-galactosyl-(1->3)-N-acetyl-D-galactosaminyl-R + CMP-N-acetyl-beta-neuraminate = alpha-N-acetylneuraminyl-(2->3)-beta-D-galactosyl-(1->3)-[N-acetyl-alpha-neuraminyl-(2->6)]-N-acetyl-D-galactosaminyl-R + CMP.
Identifier: GO:0047290
Synonyms: (alpha-N-acetylneuraminyl-2,3-beta-galactosyl-1,3)-N-acetylgalactosaminide alpha-2,6-sialyltransferase activity
Parent terms: is a sialyltransferase activity
Aspect: molecular function
Evidence codes: IEA electronic annotation

Genes annotated directly (2):
- st6galnac4 (ST6 (alpha-N-acetyl-neuraminyl-2,3-beta-galactosyl-1,3)-N-acetylgalactosaminide alpha-2,6-sialyltransferase 4): enables, IEA
- st6galnac3 (ST6 (alpha-N-acetyl-neuraminyl-2,3-beta-galactosyl-1,3)-N-acetylgalactosaminide alpha-2,6-sialyltransferase 3): enables, IEA
